Organism: Homo sapiens
Source: TargetScanHuman 8.0
Method: default predictions from seed matches in 3' UTRs; a lower score predicts stronger repression

Cumulative weighted context++ score -0.4 or lower (173):
SH3BGRL, PLCE1, RAB6B, LRCH2, FLOT1, SV2C, NCKAP1, RAC1, YWHAG, SELENOI, BMPR1B, KLF7, AEBP2, ARHGEF12, EPAS1, CLPTM1L, SLC35G1, RASA2, SLC1A1, EOMES, TMEM218, VAT1L, CUL5, ABHD17B, NCALD,
SLC39A1, MFAP3, ZNF697, SETD7, STK17A, GLB1L, KCTD2, NTNG1, TAF15, FOXN2, PAN2, ACTR2, ZFP36L1, LHX1, EGLN1, TNFAIP8, ROCK1, RARG, NPTX1, SGMS2, TRIM52, DENR, ADRA2C, CHIC1, JMJD1C,
GAD2, WHR1, FRS2, SAMD12, WDR45, CAPN5, CAMK2N1, DUSP22, USP13, AC012215.1, PAIP2, BCL2L12, SLCO3A1, PREPL, GXYLT1, RAPGEF5, DTNBP1, FGF14, TRIQK, RNF222, ELMO1, SNX30, ADD3, PPIL1, TMEM47,
SH3BP5, PRKAR1A, CTTN, SLC39A9, SINHCAF, EDNRB, CD164, GPC1, RASA1, GMFB, AF196779.12, CELF6, ARHGEF3, PHF21B, CHMP2B, CORO1C, TMEM145, BOD1L2, TPD52, GPR135, CADM2, NT5DC3, ZFC3H1, HBEGF, PRUNE2,
GLRA3, FAM171A1, SEPTIN9, MAK, MRM2, PRAF2, PEG10, SHC4, LPP, TMEM50B, USP6NL, SP3, SPIN1, ZC3H15, TECTB, FBXW7, FOXF2, AK3, SCML4, VLDLR, SPTSSB, NUAK1, PCDH8, PCNX1, KTN1,
SRSF6, CFL1, SLC2A8, PRKACB, CACNB4, MIGA1, KCNJ6, UQCC6, TNS3, FZD3, CRISP3, KLHL31, ARHGAP6, BCL10, DCUN1D1, COPS5, PALLD, FAM133A, VAMP3, APBA2, PPP1R1C, MRTFB, EBF3, RECK, MITF,
ADCY6, RD3, CEP83, RGS17, MYRIP, BRMS1L, SPIN3, CACNA2D1, PC, NAGPA, WIPI2, FLJ00388, HAS2, CHMP1A, MTERF3, ZFAND4, BOD1L1, UNC13C, SC5D, GRIK3, BCL2L13, ATF7IP, CD2AP

Score from -0.4 to -0.2 (496):
ABCD2, ABHD13, AC003102.1, AC079210.1, ACAA2, ACER3, ACVR1, ADAMTS18, ADGRL2, ADK, AGAP9, AHCYL1, AJUBA, ANGPTL1, ANK3, ANKIB1, ANKRD27, ANKRD44, ANKRD52, ANP32B, AP3M1, APLN, APPL1, ARCN1, ARF4,
ARFGEF3, ARID2, ARMC1, AS3MT, ASCC1, ATOH8, ATP1B3, AVPI1, B4GALNT1, BACE2, BAG4, BCAT2, BCL2, BDNF, BHLHE22, BNC2, BNIP3, BRPF3, CALCR, CAMKK2, CAMSAP2, CASP2, CBARP, CBFA2T3, CBLN4,
CBX2, CC2D2B, CCDC117, CCDC144A, CCDC88A, CCDC92, CCN4, CCND2, CCND3, CCNJ, CCNY, CCSER1, CD47, CD96, CDC37, CDC42BPA, CDH20, CEBPA, CELF1, CELF2, CENPP, CEP128, CEP250, CERS2, CHAMP1,
CHMP7, CHST1, CHST11, CIAPIN1, CITED2, CLIC5, CLLU1, CLOCK, CNN3, CNNM3, CNPY3, CNTN1, COG3, COL25A1, COL4A4, CREB1, CRKL, CSRNP3, CTDSP1, CTDSP2, CYB561, CYCS, CYRIB, DAAM1, DAB1,
DAB2IP, DAZAP2, DCAF12, DCBLD1, DCPH1, DCUN1D3, DCX, DDAH1, DENND2C, DENND6A, DEPDC1, DGCR2, DICER1, DIXDC1, DOCK4, DOCK9, DOK4, DPY19L3, DR1, DRGX, DSCAM, DSG2, DUSP1, EBF1, EEA1,
EFNA5, EFNB2, EGR3, EIF3A, EIF3J, EIF4EBP2, EIF5, ELAPOR1, ELAPOR2, ELAVL4, ELL, ELL2, EPHX3, ESYT1, ETF1, ETV3, EVI5, F13A1, FAM107A, FAM110B, FAM167A, FAM168A, FAM216A, FAM222B, FAM53C,
FAM78A, FAM8A1, FBXW11, FEM1B, FEM1C, FGF9, FMR1, FOXK2, FOXO1, FOXO3, FOXQ1, FRMD4A, FST, FXR1, FYTTD1, GABRB1, GCNT1, GDNF, GIT2, GJA3, GK, GNA13, GNAQ, GPR158, GPR22,
GPR6, GPRASP2, GRB2, GRHL2, GRM5, GSPT1, GTPBP1, H2BC9, HECW2, HES1, HIF1AN, HMGCLL1, HOOK3, HOXA9, IGDCC3, IGF1R, INIP, INSIG2, INSL5, INTS6, ISL1, ITPR1, JAZF1, KAT7, KCMF1,
KCNH5, KCNJ14, KDELR1, KHDC4, KIAA0087, KIAA1217, KIF5A, KLF13, KLF15, KLHDC10, KLHL2, KLHL7, KPNA3, L1CAM, LASP1, LCA5, LGI1, LIN28A, LMOD1, LMTK1, LRIG2, LRP12, LRRC4, LRRC7, LSM14A,
MAF, MAGEL2, MAN1A2, MAP1LC3B, MBLAC2, MBNL2, MCM9, ME2, MECOM, MED1, MED14, MEF2C, MEIS2, MEOX1, MET, MGAT5, MISP, MLX, MMD, MOB1B, MPP1, MTCH2, MTSS1, MYB, MYO19,
MYO1C, MYO1D, NABP1, NAMPT, NCOA4, NDRG1, NEXMIF, NKX2-2, NOVA2, NRCAM, NRN1, NRSN1, NSG2, NTN4, NUDCD2, NUDT3, NUMB, NUP50, NUS1, OCRL, ONECUT2, ONECUT3, OPHN1, ORC5, OSBPL10,
OSBPL2, OXSR1, PABPC1L2A, PABPC1L2B, PAFAH1B1, PAIP1, PAN3, PARM1, PAX5, PBX2, PBX3, PCDH10, PCDH18, PCGF3, PCGF5, PCMT1, PCMTD1, PDE7A, PDE7B, PDGFRA, PDPN, PDZD4, PDZD8, PFN1, PGAP4,
PGRMC2, PHAF1, PHF13, PHF21A, PHIP, PHYHIPL, PIK3AP1, PIK3R1, PIP5K1B, PLEKHA7, PLEKHA8, PLPPR4, POLR1F, POLR3G, PP13439, PPM1L, PPP1R13B, PPP1R13L, PPP1R2, PPP1R3D, PPP3CA, PPP3R1, PPP3R2, PPP4R2, PRKCE,
PRKD1, PRPS2, PRR3, PRRG3, PRRT3, PRRX1, PTAR1, PTGR3, PTP4A1, PTPRG, QKI, RAB11FIP5, RAB27A, RAB2A, RAB9B, RAD23B, RALB, RAPGEF4, RAVER2, RBM5, RCC2, REEP1, RETREG1, REV1, RFTN1,
RHOBTB1, RHOJ, RHOQ, RHPN2, RMND5A, RND3, RNF130, RNF144B, RNF152, RNF4, RP1-170O19.20, RP11-181C3.1, RPRD1B, RPS6KA6, RTL6, RTN4, RUNDC3B, RWDD4, S100PBP, SALL4, SAMTOR, SATB2, SBDS, SCN2A, SCRT1,
SCUBE3, SEPHS1, SEPTIN7, SGMS1, SH3GLB2, SH3KBP1, SH3PXD2B, SH3RF2, SHOC2, SIK1, SIRAL2, SLAIN2, SLC16A9, SLC1A2, SLC25A10, SLC25A16, SLC25A51, SLC30A1, SLC30A7, SLC33A1, SLC35A2, SLC35C1, SLC6A6, SLC7A14, SLC7A8,
SLC9A2, SLITRK4, SMAD1, SMAD7, SMIM13, SNAP23, SNX17, SNX22, SNX4, SORT1, SOX11, SOX2, SPAG1, SPAST, SPATS2L, SPRY3, ST6GALNAC3, STAG1, STARD13, STMND1, STOX2, STUM, SYNCRIP, SYNE2, SYNGR2,
SYPL1, TAF4B, TAPT1, TARBP1, TAT, TBR1, TBXA2R, TCF19, TCF7L2, THBS1, THBS2, TMED2, TMEM106A, TMEM115, TMEM150C, TMEM170B, TMEM178B, TMEM198, TMOD2, TNFSF11, TNPO1, TNRC6A, TNS1, TOB1, TOX3,
TP53INP2, TPST2, TRABD2B, TRIB3, TRIM37, TRPC4AP, TSKU, TSNAX, TSPAN14, TSPAN4, TSPAN9, TTC39A, TUT4, UBE2D4, UBE2Q2, UBE2R2, UBE2W, UCK2, UNC5D, USP5, USP6, VPS26B, VSIR, WASF2, WASL,
WDR5, WDR82, XKR4, XPR1, YAF2, YES1, YWHAE, ZBTB41, ZBTB6, ZCCHC14, ZCCHC3, ZFAND5, ZHX2, ZIC3, ZNF189, ZNF280B, ZNF398, ZNF451, ZNF704, ZNRF1, ZZEF1

Score weaker than -0.2, or not scored (660):
ZEB2, CCDC177, SPRTN, ALG9, COL13A1, CYB5B, CHMP1B, NSD2, GRID1, TBC1D12, TAOK1, ERBB4, WDR47, PIAS1, CDK1, MAP1B, CSE1L, RALGDS, ZNF532, CDC73, EI24, TP73, WIPF1, SMARCA5, GPATCH2,
NNMT, LMTK2, DYRK1A, UBE2L3, SKAP2, TMEM86A, SCN9A, PPP1R12A, NFASC, SLC4A1, PRC1, MYD88, ATAD2B, NXT2, TXNRD1, CMTM7, GATA6, USP36, TP53INP1, ZBTB20, NOP9, SLC4A8, ZC3H6, UPRT, RGS5,
SLC30A10, PDXDC1, KDM6A, SLC4A7, SLC43A2, PAX6, TRIM71, SLFN12, C1orf198, RAB23, CTDP1, PLEKHG3, ADGRA2, MSL2, ANLN, MORC3, UBXN10, TMEM245, BHLHE41, NMT2, PTGER3, PLCB4, NHLRC3, SDC2, SPCS1,
PRR11, MAP4K2, CEP41, BORCS7, IGF2BP1, PLAG1, GRIA1, TRIO, HDAC7, GAPVD1, SGK3, LCOR, EVX2, FGD4, CERS6, MTURN, OGDH, ZBTB8A, BPNT2, POMGNT1, VGLL3, UNKL, DNAL1, RAB3GAP2, ZFP36L2,
PDK4, RPL36A-HNRNPH2, ERLIN1, CHL1, FRMD5, ZNF292, BPTF, PANK3, AMMECR1L, DHCR24, KCNK10, RAB10, AGO3, LARP1, NUP37, SCARB2, RIMS3, SOX6, LDB3, NR4A3, GUCY1A2, RIMKLA, OGFRL1, CLSTN2, ILRUN,
IFFO2, TTYH3, AGMAT, PPP1R9B, ZBTB40, ADAM10, CEP170B, IER5L, ERG, HSPA13, FBXO27, WWC2, PAQR5, CBR4, DDTL, ASTN1, TOX, AP5M1, C9orf72, SEMA6D, ZBTB37, ATP9A, NLGN2, RAB22A, SPATA13,
LHX3, MRAS, ZHX3, CLCN5, CGGBP1, GRID2, RAB3B, FAM91A1, ERC1, ABCE1, HNF4A, CLEC2D, ARRDC3, ETNK2, KIAA1549, SF3B3, FUT9, FN1, MINDY3, BICD2, DHX36, SH3BGRL3, BMP2K, C2orf68, HYCC2,
CACNA1B, ANKHD1-EIF4EBP3, RRAGD, LIPG, SAP30L, ZHX1, JADE2, DDI2, FBXO33, APOB, SOS1, MEF2D, ADAT2, ABL2, PDE11A, SHOX, VEZT, OTC, OAS2, TMEM231, PLD1, PRDM1, ADAM19, DTD2, CELSR1,
GRIK4, BABAM2, PCSK5, CRACD, SLC24A2, KLHL9, RGS7BP, LAMC1, IKZF1, CDC42BPG, ARID3A, ASAP1, GMPS, ANXA11, EIF4EBP3, TAF4, GJC1, NSG1, GPR85, UBE2F, DDHD1, DLEU1, YIPF4, EIF5A2, GDF6,
SLC8A1, HSBP1, AL590483.1, ATXN1L, EPB41L4B, HMCN1, FAT3, NMT1, C2orf72, DOCK11, SLC35B4, CDK6, TMOD1, GALNT2, IPO9, RAD51, NECTIN3, CNOT6L, TEX2, AMOTL2, THAP1, FOXN3, VAT1, POLH, CYLD,
JAKMIP2, KIAA0513, USP24, MOB3B, SEZ6L2, CREB3L1, NUDT21, CDH7, SHROOM4, POU4F1, ST8SIA1, ELAVL2, BICD1, ENY2, RICTOR, TMEM68, PI4K2A, RACK1, KDM2B, PPP1R9A, DST, KLHL13, STK35, CDC27, NIPA1,
FAM151B, CREG2, CNR1, DEPTOR, GPRC5A, HSDL1, PACS2, PRKAA2, ZBED3, PRP4K, EIF2AK2, ADGRL1, CCDC50, TUBD1, ZNF496, MYADM, BACH2, IGSF10, RSU1, FNDC3B, TGFBR2, RBM48, VPS53, ATXN1, KCTD16,
WHAMM, RCAN3, ATXN3, ALDH6A1, IRF2BPL, OGT, DYNC1I1, SOX5, NRF1, CBX7, ZIC2, IGSF3, SPPL2A, PARPBP, SESN2, TLCD2, QSER1, PTCHD1, SLC39A13, SSH1, SOWAHB, STK38, COL5A1, CACNA2D2, LRRC8C,
RALGPS1, SEMA5A, KLHL38, KPNA1, CADM1, DYNC1LI2, KIF3B, MAPK1IP1L, FHIP2B, PTPN4, CYP1B1, RPH3A, FYCO1, WNK2, ABTB3, MAGI1, KPNB1, PAPPA, SPSB4, MED12L, B3GALT1, RALGPS2, CAPN7, N4BP1, HDAC9,
PPM1F, KCNC3, ZNF24, SLC35A1, LIMS1, LRP1B, CNNM2, MYT1L, TENM4, C2orf69, MCTP2, IKZF3, FOSL2, MTARC1, MAPRE1, CNOT2, CPEB1, PYGO2, DENND5B, FARP1, DLGAP2, SGO1, PHF20L1, UBXN7, GPHN,
INO80D, PFKM, DMXL1, FOXRED2, RNF44, FHL1, NSD1, NAP1L1, WDR76, TACC1, ESRRG, GPRIN3, ADCY2, ATXN7, REPS2, NPTX2, DOHH, PTPRN2, LMCD1, IRS4, RAB35, SH3BP4, KCNJ13, SCN8A, DMRT3,
PNISR, SLC44A2, SWAP70, GID4, CFAP418, PRR14L, STAM2, NIPBL, PLCL1, TEAD1, PIRT, EP300, CEP85L, GLRX2, SPEN, PNPLA4, C2CD2, CTC-432M15.3, ARL4C, SREK1, NFIC, NKAPL, DNAAF9, BCL11B, SLC23A2,
PHLDB1, AAK1, ACADSB, PHF12, KLHL18, MCFD2, TMEM127, RNF217, ACER2, FAM13A, SAR1B, WSB1, PPP1R11, ATP8A1, FLNB, ABCA2, PDK3, METTL8, IRF6, LINC01619, DONSON, CA10, TLN1, SCN3A, DNAJB9,
GPR173, PHF20, ZMPSTE24, FOXP2, CREB3L2, RAB19, MAP3K3, RNF183, CROT, ANTXR2, ATG16L1, SOCS5, TSHR, SLC26A9, ZDHHC5, TRIM8, TOX2, IMPG2, EIF2S1, EPHA7, SDC1, LUZP1, RAPGEF6, KCNJ5, ESCO1,
KCTD7, OTUD6B, SHANK2, NDNF, SS18L1, USP15, MCMBP, ABLIM1, RDX, CNGA3, NID1, HDAC2, KIF19, ZNF706, MARCHF3, ARHGAP29, PKN2, VAV2, TBL1X, TRIM66, IQSEC2, PRKAR2A, GNAI3, DERL1, MLLT1,
KCNA2, FIGN, GCNT4, TTBK2, S1PR1, ZFP30, UTP25, STK17B, INSIG1, CRTC1, MAP2K6, CNIH4, WNT2B, MACIR, NHS, PDZD2, GRPEL2, ADGRB3, PURA, SESN3, ATG7, SH3BGRL2, PAFAH1B2, BRWD3, CNOT6,
CHST10, H6PD, PLXNA3, VCL, PPIL6, AGO1, HHIP, FBXO41, UBE3C, LIMCH1, DYRK2, AGO4, GNE, NFX1, BMPER, UBASH3B, CDS2, RIMBP2, ZC2HC1C, SFXN5, MORF4L1, TMEM41A, EIF3H, RAB21, AHR,
MTDH, KCNN3, POU2F1, PABIR1, PDE4D, SLC6A9, FBXO42, ASXL3, RTTN, PRKACA, GCC1, SAMD4A, ARHGDIA, MYO9A, AREL1, KIF26A, CEP76, EVI5L, ZBTB7A, PLCG1, FKBP15, ZFP3, INPP4A, TCP11L2, SMG5,
ST3GAL2, SCN1A, S1PR2, SLC30A9, PSME4, C8orf44-SGK3, TXNL1, SLC18A2, VANGL2, KLHL8, ITGB8, PRDM16, RNF207, PCARE, SPRY4, NUFIP2, EML5, ADAM22, CALN1, TBX1, CASTOR2, DCP2, RABIF, EPHA3, FBN1,
TRMT1L, SIK2, ADGRL3, PLEKHM1, FNBP1, NF1, POU3F3, DKK2, PPFIBP2, GAN, PPM1A, CDK18, TNKS2, UNC13A, RALGAPB, AMN1, ZNF827, ASPNAT, AK5, AZIN1, KLHL28, LDLRAP1, SPTBN2, ATP8A2, RNF208,
RAB3C, PLOD2, TFAP2B, KMT2A, ARID4A, FBXL4, IVNS1ABP, SLC22A23, IL5RA, EYA3, PPP1R12B, CLCN6, EXT1, KCNMB2, C1GALT1, TOPBP1, TMEM67, CASD1, MAPRE2, KDM5A, GABBR1, UBE2K, BRWD1, LRP10, MMP16,
TIAM1, RHD, SMCR8, U2SURP, SOCS7, GRAMD1B, CRISPLD2, FNBP1L, SKIL, EPHB1

microRNA family: miR-182-5p (seed UUGGCAA)
Members: hsa-miR-182-5p UUUGGCAAUGGUAGAACUCACACU
